HS611T
Homo sapiens, Harmonizome dataset CCLE Cell Line Gene Expression Profiles

disease: lymphoma; Hodgkins disease (Cell Line Ontology, CLO_0004025)

Set type: cell line
Association: gene-cell line associations by differential expression of gene across cell lines
Measurement: gene expression by microarray

High expression (446):
TNFSF11 EDRF1 LOC286177 STAG3 CD53 LRRK1 FKBP15 PKHD1L1 HSF5 TBXT HLA-DMB PUS10 MAP2K6 NT5DC1 CCL22 P2RX5 GSX2 LOC400958 SAMD12 RLN1 IGHV1-69 C1orf220 PUDP SEMA4A CHIA
HLA-DRB6 CDCA2 DDX4 FCRL4 LINC00515 STRADA LYSMD2 ANKAR TCEANC2 HCP5 ABI3 FBXO16 HLA-DOB TACC1 CD72 IL12B NCOA1 TEX9 HMCES IFI30 AKAP5 MCOLN2 MIR155HG OPN1SW PNOC
ST7-OT4 CCDC18 PTPRCAP MS4A1 TAP2 IL40 CPNE5 TNFSF8 FCRL5 GRHPR PARP15 PYY FGD2 MBD4 TCL6 HTT VPS13B TLR10 FAM111B DUSP2 GPR82 LMO2 ZNF707 MARCHF8 C1orf87
ZNF215 IL16 CETP MTERF4 ARPC2 NFKBIE UVRAG STAC3 NAPSB HLA-DPA1 ZC3H12D TKTL2 MC3R PIP4K2A VNN2 ADPRH PASK IGHD SENP8 CNR2 PRKRA NEIL1 IL19 ESCO2 ST7-AS2
HERC1 NFKBID PPP1R7 SLAMF1 CD83 ADGRG5 LSM6 ENTPD1 CR2 NCR3 NUBP1 LILRA4 LAX1 FAM30A RLN2 HELLS CD180 HLA-DRA HLA-DOA CCDC126 ELL3 CHDH TNFRSF13C IQCF3 HLA-DRB1
CD40 LTA MRPL39 HAAO DNASE1L3 LOC100506431 INTS9 LRRC56 FCMR CYB561A3 SPATC1 LOC100505622 METTL25 MFAP1 ASB13 AMELX DEF8 HLA-DMA SP110 NLRP14 CHMP4A PJVK CCM2 LOC284933 GRAP
PTAFR CLEC4A LY86 ZNF79 SNX11 POLD4 LOC574538 STAP1 MDFIC MTRF1 NAALADL1 FGR SNX22 CACNB4 SP140 GPN2 P2RY10 FCER2 MMP20 LOC100130100 MYO9A EBI3 GEN1 DCP1B BCL7A
POU2F2 CR1L JAML LINC01553 FCGR2B SPZ1 MPEG1 GMIP IL10 LOC100506457 LOC100506713 LOC100505549 BCL2A1 ARHGEF7 LINC00158 LILRB1 AICDA CCL17 TEC ZFAT HCG26 LOC286178 ACADM OGG1 MSL3
KCNC3 CDC40 IFNW1 NIN GLYATL2 VRK2 MOB1A CCDC32 ANGPTL6 ASB2 CD80 LDHAL6B RABGAP1L BFSP2 FCRL3 SLAMF7 INTS8 MAP3K8 CD58 EGR2 IL21R RASGRP3 CYBB KRT3 HLA-F
TMEM131 LIMD2 SEC61B TMEM213 SP100 SPIB ABCC12 LOC100506459 RBM45 CD38 CD79A RBMXL2 LOC283887 CREM CR1 HVCN1 TTLL2 ZNF207 D21S2088E SWAP70 DNAI3 WFDC11 C2orf42 CXCR5 PTGDR
RASSF6 REL UGT2B17 TRDC CCDC28B IGFLR1 FNBP1 F13A1 MRPS31 CYLC2 CD19 MUCL3 HSPH1 SELL HCG22 STK4 IGKV1D-8 S1PR2 LOC145845 GIT2 ZRSR2 TLR9 GTF2E2 NCKAP1L BAX
ALOX5AP WBP4 DOK3 AKNA LTB CHRNA6 OR2B2 TRAV22 MTERF3 DUS2 SPINK2 BLNK RFTN1 E2F8 RCBTB2 HDAC1 PSMB9 GNGT2 HASPIN CCR6 ZC2HC1B CD74 SLC8A3 LOC554206 MAP4K2
DAZL SLC25A46 GPATCH11 MGC15885 LPAR6 PPAN SKAP1 KIAA0040 MYCBP2 LOC100049716 DAPP1 RNF34 UBE2E1 GVINP1 LOC285593 FCRLA ARL5A VNN3P INTS6-AS1 SS18L2 DNAJC5B FMNL3 IL17RB HLA-J APOBEC3F
TMEM243 TFEB LCP1 ARHGAP9 PLEK ZNF831 GNG8 WDFY4 IKZF3 SLC25A19 PDE7A IRF7 PDK3 TRAF1 SPATA1 EXOSC8 LRRC34 CRIP3 ZNF107 CD200R1 HMHB1 PROX2 EIF2D PSMB8 OTP
EMX1 STK17B CD226 ADGRF3 STRBP BCL6 PBK CXCR3 ZNF672 LOC100287015 ACTR8 BTNL2 BID IDH3A P2RY8 RIPOR2 ERICH1 SLAMF6 SH3BP5 ATP8A1 ALOX5 TREML2 DENND1C LOC286083 C11orf42
PPP1R16B LOC100130458 MRPL16 GPR55 PRORSD1P WRN VTI1A IL2RA BMP2K FCRL2 LOC100505501 FBXO10 CD84 GRB2 COMMD1 MLH1 WDR91 CD22 NFKB1 PTTG2 MYD88 LAP3 POPDC2 GLT1D1 KMO
E2F5 CCDC69 LINC00540 LCK ZNF318 BANK1 APOBEC3G PHF11 PSD4 SOCS1 EHMT1 ROCK1 TFB1M PRDM15 HLA-DQB1 OR1C1 CSK DENND4A PALD1 CD37 CLEC2D LOC339298 SLX4 GPALPP1 DCLRE1C
PVRIG LCE1B SLC25A45 TMEM131L LOC100507250 SLC43A2 CD27 SHLD1 TNFRSF13B PTPN22 ZNF827 MALT1 SLC25A12 ODF1 RB1 RABEP2 CCDC106 TSLIG1 FASTKD1 TOP1 ST3GAL2

Low expression (186):
FOXO3, MEX3D, XKRX, EEF1AKMT3, ZNF74, LRRC75A, THNSL1, PIMREG, C1orf198, WDFY3, ZNRF3, TBC1D16, TXNRD3, SCML2, HTR7P1, CHRDL2, HOXA-AS3, CLCN2, REXO2, PLEKHA5, HORMAD2, RHEB, RTN3, STK39, LINC00113,
CLRN3, HLCS, NFIL3, CHCHD6, ACVR2B, KDELR2, RTN4, CYP8B1, VEGFA, GARIN1A, CEMIP2, STGC3, ZMIZ1, ABCC5, ANKMY2, PCDH1, BZW2, ARHGAP5, CDX2, PKP4, USP26, CEBPB, CCDC140, COLGALT1, DLG5,
SPIN1, ASPH, LOC401442, RAB40B, TMEM181, WDR45B, AVPI1, MIMS2, TMEM237, CDC14C, NPLOC4, NDFIP1, PLPPR2, IGF1R, KCNMB1, ETNK2, SH3GL2, EFHC2, CERS2, RHOXF1, DVL1, SLC44A1, OTUD3, ITSN1, ASIC1,
MSRB2, SLC39A10, PGRMC1, ALDH3A2, NR1D2, ZNF629, DUSP3, SHROOM1, SLC11A2, FBXL2, GOLM1, TTC8, SDC3, ZFAND5, CDC42BPB, ADGRA3, ACVR2A, ARHGAP21, CALU, TCTN2, RCN2, INPP5F, FNBP1L, CDK5R2, FLJ31356,
TMEM87A, PIWIL4, ARHGEF11, PAQR3, KDELR1, PCGF2, CCDC121, NDRG1, SLC4A2, ZDHHC9, KIDINS220, ZMYND11, THAP10, TSSK4, PEDS1, DCC, GPIHBP1, RTL8A, HDAC4, STXBP1, SLC49A4, TMEM17, DST, PFDN4, ARRDC3,
LEPROT, ACOT12, CDKN2B-AS1, GRIA1, UTS2B, VAMP3, THRA, ADAMTS16, TMEM65, HDGF, EPN2, CTDSPL, BAHCC1, JADE3, LAMB2P1, PEX11G, TSC22D1, EPHX1, TMEM106B, CMTM4, PCYOX1, CRNDE, SELENON, SERPING1, SCAMP1,
GNPDA1, MAN1B1, GLB1L2, CPD, ADAMTSL5, RILPL1, ZNF438, ABHD17C, ZMYM1, MMGT1, SPATS2L, YIPF6, SUPT3H, ALDH7A1, DSCR10, P3H4, PTMS, CORO1B, SPATA7, CRY1, ANO10, PRKCI, KCTD3, DPY19L1P1, COL8A2,
LOC100506403, PYDC1, CIMAP1D, LOC388942, ZNF618, TSKU, SIGMAR1, NEDD4, UXS1, ATP6AP1, LIN7B
